ZNF177 (zinc finger protein 177)
Homo sapiens, ChEA3 tissue library, endocrine glands

Content: genes co-expressed with the factor in samples of this tissue

Co-expressed genes (300):
HMGB1P37, TSSK3, RP11-395P16.1, FDPSP2, LLNLF-173C4.1, PTP4A2P2, LHFPL7, SCT, RPL23A, RP11-934B9.3, RP11-65B7.2, CTD-2561J22.3, TRIM53AP, DBX1, RP11-227D13.2, ZSCAN5C, DPRXP5, AC060834.2, TBC1D3P4, EXOC5P1, DDX10P2, RP11-700P18.2, RTP3, RPL34P21, RP11-411G7.2,
CTD-2381F24.1, FAM120A2P, RP11-529F4.1, THAP12P7, RP11-956A19.1, CLECL1, RAD51L3-RFFL, RP11-349G13.1, PHF5AP1, AC006026.1, RP11-212P7.1, MAGEE2, RP4-669L17.8, RP11-155G14.5, RP11-119F19.4, AC004967.7, PPP1R14D, SUCLG2P2, ALG3P1, HMGB3P9, RP11-47G11.2, RP11-119F7.3, AC005822.1, CCDC190, RPS10P3,
RP11-397E7.4, RP11-231C18.3, TUBBP2, TCHH, PABPC1P1, RNF148, NXPH3, KB-1592A4.16, RP1-203P18.1, ABCB11, PRDX3P4, DND1, POM121L6P, CTC-559E9.6, SERPINB10, MEMO1P1, RAB5CP1, RP1-315G1.1, KLRC4, RP5-875O13.6, PKD1L1, PCDHB19P, TCFL5, PDGFRL, ANKRD61,
CYP2D6, MTNAP1, RPS3P7, RP11-568G11.4, A1CF, RP11-687F6.4, RPL13, ACER1, AL513122.1, CH17-258A22.4, RP11-709A23.2, SLC66A1LP, RP11-371A22.1, TM2D1, GDI2P2, RP11-402P6.12, KRT8P39, RP11-290H9.2, GS1-165B14.2, RP11-1275J23.3, NOP56, AC078899.1, GGTLC3, ZBTB41, CBFA2T3,
CEP170P1, AC027612.4, OR2A4, FANCG, HNRNPA1P12, RBMX, PPP1R16B, RP11-141C7.3, GPR68, AC024937.6, CRTC3, AC009065.1, SNX18P14, MSL2, RP11-386M24.4, RSPH6A, XXBAC-BPG32J3.22, AC005943.2, FASTKD3, RP11-367E12.4, RP11-413E6.11, EPHX4, FCF1P3, OR2H1, RP11-1217F2.1,
AC005102.1, POU5F1P2, RPL23AP49, RHOXF1P2, ZNF72BP, TBX1, CCN6, SYCN, RPL23AP88, RP11-61F5.1, RP11-451M19.2, RP11-522B15.1, KCNMB3P1, RP11-166N6.1, CLEC20A, TRGV7, RAD51AP1P1, RP11-498M14.2, FAM27D1, RPL17, NR1I2, RP11-218F4.2, RP11-430C1.2, ARID3C, RPS3AP50,
FMO8P, HNRNPA3P11, MEIOSIN, LSM3P5, IL17B, MED28P4, USP12PX, PDCD5P2, HMGB1P18, ATP6V1G2, RPL3P13, RP4-800M22.1, RP11-298A10.1, RP11-963H1.1, GJA6P, RP11-578F21.3, RP11-478C6.5, RP11-321A17.3, RP11-561N12.2, RP11-224O19.5, CLEC18C, RP3-461P17.6, RSL24D1P11, MTND5P21, HMGB1P26,
RP5-849L7.1, RPL30P3, RP11-560I19.2, RPL23AP67, AC007390.4, FRS3, RPS27P20, RPL23P10, CTC-425K20.1, RGPD3, RP11-136H13.2, ADCY1, RP11-484D4.3, RPL23AP27, GDPD4, RPL7P55, RPL12P5, HIGD1AP3, RP11-337C18.4, SPCS2P3, HSPE1P23, RPS3AP42, RP11-453D16.1, DOC2B, RP11-4M23.7,
AHCYP3, RP11-616L12.4, RP11-219H23.1, RP11-45P15.2, RPL36AP53, PSMC1P6, RP11-293D9.2, RP11-432B6.1, DGCR8, HMGN2P41, SNRPCP6, RP11-364B14.3, CCNL1, SLC38A6, TRMT112P6, ASIC3, MTCO3P11, BCRP4, RP1-249H1.3, MTND6P19, RP11-568J23.1, OSTCP5, RP1-212G6.4, BCAP31P1, RPLP2P1,
RPS20P1, CICP18, ZAR1L, RP11-574M7.2, PRAMEF17, SNRPGP5, RP11-552E4.2, CTC-432M15.3, VN2R10P, RLIMP1, RP11-428L21.2, HIGD1AP14, AC007325.1, CTD-2299E8.1, GPRASP3P1, HNRNPCP8, RPL30P14, RPSAP76, MTND5P14, AP1B1P1, RPL21P66, RP3-509I19.6, RPS3AP40, RPL32P34, RPL18A,
PIGHP1, CTB-47B11.1, CEP72, TMEM256P2, EGLN3P1, SC22CB-1E7.1, AC104634.3, ELOCP2, RP11-274B21.3, OR7E162P, RPL21P136, AC007383.6, MRPL50P4, RPL10AP5, SUPT4H1P1, RP11-147I11.1, RPL23AP23, MEIG1, RP11-98E6.1, CH17-39B16.1, SPDYE8, RPL18P11, AC022182.2, RP1-95L4.3, TMEM121,
RP11-480G7.2, CASZ1, MSL3B, RPSAP55, KLHL1, RPL23AP60, RP13-128O4.3, TAS2R64P, RPSAP33, HK2P1, VN1R2, SCNN1B, RP11-481A20.10, AURKAP1, ZBTB8OSP1, ATP6V1G2-DDX39B, HSFY1, RP11-163E9.1, SYS1-DBNDD2, STARD6, OR1J1, TBCAP2, RP11-548K12.6, NOTO, RPSAP57
